Organism: Mus musculus
Source: Gene Ontology annotations
Aspect: biological process
Evidence codes: IDA direct assay; IEA electronic annotation

Genes annotated directly (3):
- Notch2 (notch 2): involved in, IEA
- Wnt6 (WNT family member 6): acts upstream of or within, IDA PMID:11948913
- Notch1 (notch 1): involved in, IEA

Further genes annotated to more specific terms (96):
Gdnf, Wnt1, Gli3, Calb1, Lhx1, Acat1, Nog, Bmp4, Npnt, Lzts2, Wnt11, Dchs2, Dchs1, Ptch1, Pax2, Grem1, Hes5, Adamts16, Tsc2, Irx2, Jag1, Eya1, Pax8, Wnt9b, Mtss1,
Gpc3, Foxd1, Mef2c, Fmn1, Hes1, Pbx1, Sox8, Klhl3, Cited1, Agt, Hnf1b, Kif26b, Hs3st3a1, Hey1, Hs3st3b1, Ctns, Tfap2b, Pkd2, Bmp2, Gzf1, Pou3f3, Lama5, Cd44, Gata3, Dlg1,
Fgf1, Tacstd2, Umod, Sox9, Mir216b, Tcf21, Fgf8, Pkd1, Pspn, Shh, Wt1, Heyl, Ctnnbip1, Hoxa11, Slc22a6, Myc, Slc22a1, Irx1, Greb1l, Bcl2, Irx3, Wnt7b, Dll1, Lgr4, Wnk4,
Wnt4, Hs2st1, Aqp1, Six1, Mir216a, Aqp11, Hoxd11, Tmem59l, Abcc2, Ctnnb1, Sall1, Commd5, Fat4, Ilk, Dspp, Pgf, Timeless, Osr1, Mir217, Fgf2, Smad4

GO term: nephron tubule development
The progression of a nephron tubule over time, from its initial formation to the mature structure. A nephron tubule is an epithelial tube that is part of the nephron, the functional part of the kidney.
Identifier: GO:0072080
Parent terms: is a renal tubule development; is a nephron epithelium development
Child terms with annotated genes: pronephric nephron tubule development (1); proximal tubule development (13); distal tubule development (12); proximal convoluted tubule development (2); proximal straight tubule development (1); ascending thin limb development (4); thick ascending limb development (2); distal convoluted tubule development (5); connecting tubule development (1); loop of Henle development (12); nephron tubule morphogenesis (80); nephron tubule epithelial cell differentiation (2); metanephric nephron tubule development (18)
